Organism: Homo sapiens
Source: Alliance of Genome Resources disease annotations
Evidence codes: IDA direct assay

Associated genes (1):
- DOT1L (DOT1 like histone lysine methyltransferase): implicated, IDA PMID:23801631

Disease: acute biphenotypic leukemia
An acute leukemia that is characterized by the occurrence of more than one type of leukemia at the same time resulting from either the occurrence of blasts which coexpress myeloid and T or B lineage antigens or concurrent B and T lineage antigens.
Identifier: DOID:9953
Synonyms: acute B and T cell leukemia; acute biphenotypic leukemias; acute lymphocytic leukemia, B and T cell; B and T cell acute lymphoblastic leukemia; B- and T-cell mixed leukemia; Hybrid Acute Leukemia
Parent terms: is a T-cell non-Hodgkin lymphoma; is a acute leukemia
